Organism: Danio rerio
Source: FishEnrichr library GO Biological Process 2018
Set type: genes annotated to a Gene Ontology biological process

Genes (13):
- lepa (leptin a)
- seh1l (SEH1-like (S. cerevisiae))
- lepb (leptin b)
- slc38a9 (solute carrier family 38 member 9)
- lamtor4 (late endosomal/lysosomal adaptor, MAPK and MTOR activator 4)
- rragd (ras-related GTP binding D)
- rragcb (Ras-related GTP binding Cb)
- rragca (Ras-related GTP binding Ca)
- smcr8b (Smith-Magenis syndrome chromosome region, candidate 8b)
- lamtor2 (late endosomal/lysosomal adaptor, MAPK and MTOR activator 2)
- lamtor3 (late endosomal/lysosomal adaptor, MAPK and MTOR activator 3)
- sec13 (SEC13 homolog, nuclear pore and COPII coat complex component)
- rraga (Ras-related GTP binding A)

Gene list: positive regulation of TOR signaling (GO:0032008)
